atxn10
Homo sapiens, Harmonizome dataset GeneRIF Biological Term Annotations

ataxin 10. This gene encodes a protein that may function in neuron survival, neuron differentiation, and neuritogenesis. These roles may be carried out via activation of the mitogen-activated protein kinase cascade. Expansion of a pentanucleotide repeat in an intronic region of this locus has been associated with spinocerebellar ataxia, type 10. Alternatively spliced transcript variants have been described.[provided by RefSeq, Nov 2009] (NCBI Entrez Gene Database, 25814)

Set type: biological term
Association: gene-biological term associations from literature-supported statements describing functions of genes
Measurement: association by literature curation

Genes (2):
TCTN2, ATXN10
